# MP:0002413 abnormal megakaryocyte progenitor cell morphology

Organism: Mus musculus
Source: Enrichr library MGI Mammalian Phenotype 2017
Set type: genes associated with a phenotype

Genes (20):
Mpl, THUMPD3-AS1, Cbfa2t3, Lmo2, Pgm3, Osmr, Runx1, Jarid2, URAHP, Icam2, Foxp3, Hprt1, Senp1, Trp53, Meis1, Fes, Abcg5, Gata1, Gata2, Zfpm1
